# rno-miR-301b-5p

Organism: Rattus norvegicus
Source: miRDB v6.0
Method: targets predicted by MirTarget, scored from 50 to 100; a score above 80 is most likely real

Predicted targets, score 80 to 90 (29):
Pip4p2 Dsc2 Foxj2 Efl1 Shpk Wdr33 Vamp4 Dip2c Xpc Trappc10 Tnpo1 Svil Rab22a Tspan18 Fcna Nsf Suclg2 Mras Tyms Pnpla5 Tmem88 Trpv5 Dock6 Clcn1 Nomo1
Spcs2 Vps50 Ptgfr Unc5c

Predicted targets, score 90 to 100 (9):
Alcam, Cttnbp2nl, Nr2c2, Rab1a, Xpo6, Rras2, Lmln, Eif2s2, Nfyb
